# ATP binding (GO:0005524)

Organism: Danio rerio
Source: FishEnrichr library GO Molecular Function 2018
Set type: genes annotated to a Gene Ontology molecular function

Genes (43):
- abce1 (ATP binding cassette subfamily E member 1)
- acvr1l (activin A receptor, type 1 like)
- atp2a1 (ATPase sarcoplasmic/endoplasmic reticulum Ca2+ transporting 1)
- blm (BLM RecQ like helicase)
- cars1 (cysteinyl-tRNA synthetase 1)
- cars2 (cysteinyl-tRNA synthetase 2, mitochondrial)
- cftr (CF transmembrane conductance regulator)
- clpxa (caseinolytic mitochondrial matrix peptidase chaperone subunit Xa)
- clpxb (caseinolytic mitochondrial matrix peptidase chaperone subunit Xb)
- csnk1a1 (casein kinase 1, alpha 1)
- dapk1 (death associated protein kinase 1)
- dapk2a (death associated protein kinase 2a)
- dapk2b (death associated protein kinase 2b)
- dapk3 (death associated protein kinase 3)
- fbh1 (F-box DNA helicase 1)
- fgfr4 (fibroblast growth factor receptor 4)
- hsc70 (heat shock cognate 70)
- hsp70
- hsp70l (heat shock cognate 70-kd protein, like)
- hsp90aa1
- hspa13 (heat shock protein family A (Hsp70) member 13)
- hspa14 (heat shock protein family A (Hsp70) member 14)
- hspa5 (heat shock protein family A (Hsp70) member 5)
- hspa8 (heat shock protein 8)
- hspa9 (heat shock protein family A (Hsp70) member 9)
- msh2 (mutS homolog 2 (E. coli))
- msh6 (mutS homolog 6 (E. coli))
- p2rx4a (purinergic receptor P2X, ligand-gated ion channel, 4a)
- p2rx5 (purinergic receptor P2X, ligand-gated ion channel, 5)
- pebp1 (phosphatidylethanolamine binding protein 1)
- pgk1 (phosphoglycerate kinase 1)
- pi4k2a (phosphatidylinositol 4-kinase type 2 alpha)
- pim2 (Pim-2 proto-oncogene, serine/threonine kinase)
- pip5k1aa (phosphatidylinositol-4-phosphate 5-kinase, type I, alpha, a)
- recql4 (RecQ helicase-like 4)
- rtel1 (regulator of telomere elongation helicase 1)
- si:ch211-199o1
- si:dkey-187j14
- si:dkey-4p15
- sik3 (SIK family kinase 3)
- stk17a (serine/threonine kinase 17a)
- stk17al (serine/threonine kinase 17a like)
- stk17b (serine/threonine kinase 17b (apoptosis-inducing))
